soft palate development (GO:0060023)
Mus musculus, miEAA, GO Annotations indirect mature

microRNAs (11):
mmu-miR-182-5p, mmu-miR-204-5p, mmu-miR-27a-3p, mmu-miR-27b-3p, mmu-miR-335-3p, mmu-miR-340-5p, mmu-miR-344d-3p, mmu-miR-344e-3p, mmu-miR-410-3p, mmu-miR-653-5p, mmu-miR-673-5p
